Organism: Homo sapiens
Source: Enrichr library Allen Brain Atlas 10x scRNA 2021
Set type: marker genes of a cell type
Resource: https://portal.brain-map.org/

Up-regulated or higher (128):
ACAD10, AGL, ALDH2, ALDOC, AMIGO1, AMPD2, ANAPC4, ANKFN1, ANKRD30B, ASIC1, ATP6AP2, B4GAT1, BCAR3, CCDC107, CCT7, CDK5RAP2, CERK, CLCN4, COCH, CRTAP, CSPG5, CYTH1, DEK, DPF3, DPYSL3,
DTD1, DUSP19, EIF1B, EMID1, EPDR1, ESR2, FBXO17, FBXO44, FERMT2, FUBP1, GALC, GGA2, GOPC, GPD2, GSAP, GSDME, HDAC7, HDX, HTR5A, HYCC1, IGFBP5, IGLON5, ILF3, IRS1, KCTD2,
KLHL13, LGI2, LINC00923, LINC01060, LINC01138, LMAN1, LOC100129620, LOC100288798, LOC100506393, LOC100506497, LOC101927314, LOC101927372, LOC101927815, LOC101930370, LOC102724881, LOC105374013, LOC105379059, LOC644135, LRCH2, LRRC1, LRRC37A2, LRRN1, MANBA, MAT2B, MB21D2,
MCMBP, METAP1D, MID1, MIPEPP3, MRPS9, NAMPT, NCOA3, NDUFB11, NRXN2, OBI1, OBSL1, OLFM2, PCBP4, PGAP4, PODXL2, POLB, PPP2CB, PRPS1, PWRN1, PWRN3, RAVER2, RNH1, RPL10A, RPL13AP5, RPL18,
RPS16, RPS19, RPSA2, SELENOT, SENP1, SFMBT1, SHROOM2, SKA2, SLC10A4, SLC25A13, SLC6A11, SMAD1, SMARCB1, SPCS1, TBL1X, TFB1M, THTPA, TM7SF2, TMED10, TMEM130, TMEM182, TMEM35A, TSTD3P, TTLL9, WBP2NL,
WWP2, YARS2, ZNF883

Down-regulated or lower (9):
- DGCR5 (DiGeorge syndrome critical region gene 5)
- SLC8A1 (solute carrier family 8 member A1)
- PBX1 (PBX homeobox 1)
- MCTP1 (multiple C2 and transmembrane domain containing 1)
- CACNG3 (calcium voltage-gated channel auxiliary subunit gamma 3)
- REPS2 (RALBP1 associated Eps domain containing 2)
- FAM135B (family with sequence similarity 135 member B)
- NETO2 (neuropilin and tolloid like 2)
- KCNMB2 (potassium calcium-activated channel subfamily M regulatory beta subunit 2)

Gene list: Human Inh L1-2 VIP SCML4
